Organism: Sus scrofa
Source: Gene Ontology annotations
Aspect: biological process
Evidence codes: IBA biological aspect of ancestor; IEA electronic annotation; ISS sequence or structural similarity

Genes annotated directly (4):
- TRAM1L1 (translocation associated membrane protein 1 like 1): involved in, IBA
- GET4 (guided entry of tail-anchored proteins factor 4): involved in, IEA; IBA
- TRAM2 (translocation associated membrane protein 2): involved in, IBA; IEA
- WDR83OS (WD repeat domain 83 opposite strand): involved in, IEA; IBA; ISS

Genes annotated directly: involved in, IEA (4):
CCDC47, GET1, GET3, SEC61A1

Further genes annotated to more specific terms (17):
EMC4, EMC1, RAB5IF, TMEM147, TMCO1, EMC8, EMC2, NCLN, EMC6, EMC10, EMC9, EMC3, MMGT1, WNK1, BAG6, CAMLG, LOC100626015

GO term: protein insertion into ER membrane
The process that results in incorporation of a protein into an endoplasmic reticulum (ER) membrane. It depends on specific topogenic sequences of amino acids that ensure that a protein acquires the proper orientation during its insertion into the ER membrane.
Identifier: GO:0045048
Synonyms: integral ER membrane protein localization; integral ER membrane protein positioning; localization of protein in ER membrane; positioning of protein in ER membrane; protein insertion into endoplasmic reticulum membrane; protein-endoplasmic reticulum insertion
Parent terms: is a protein insertion into membrane; part of endoplasmic reticulum organization; part of protein localization to organelle
Child terms with annotated genes: protein insertion into ER membrane by stop-transfer membrane-anchor sequence (10); tail-anchored membrane protein insertion into ER membrane (13); multi-pass transmembrane protein insertion into ER membrane (7)
